Gene list: MP_DECREASED_NORADRENALINE_LEVEL
Species: Mus musculus
Database: MSigDB 2026.2.Mm, Mammalian Phenotype Ontology
Description: reduced amount of the hormone secreted by the adrenal medulla and acts as a neurotransmitter in the sympathetic peripheral nervous system and in some tracts of the CNS; noradrenaline is the demethylated biosynthetic precursor of epinephrine
Exact source: MP:0012574

Members (24):
Mecp2, Pah, Ly6e, Npas2, Nr4a2, Prkn, Atp7a, Celf6, Bmal1, Erbb3, Epas1, Rnf180, Ffar3, Chga, Rtl4, Hint2, Gch1, Nr3c1, Cyp11a1, Gnas, Pts, Spr, Egln3, Th
